GO term: phosphatidylinositol 3-kinase complex, class IB
Species: Danio rerio
Database: Gene Ontology annotations
Description: A class I phosphatidylinositol 3-kinase complex that possesses 1-phosphatidylinositol-4-phosphate 3-kinase activity; comprises a catalytic class IB phosphoinositide 3-kinase (PI3K) subunit and an associated regulatory subunit that is larger than, and unrelated to, the p85 proteins present in class IA complexes. Class IB PI3Ks are stimulated by G-proteins and do not interact with the SH2-domain containing adaptors that bind to Class IA PI3Ks.
Identifier: GO:0005944
Synonyms: 1-phosphatidylinositol-4-phosphate 3-kinase, class IB complex; class IB PI3K complex; phosphoinositide 3-kinase complex, class IB
Parent terms: is a phosphatidylinositol 3-kinase complex, class I
Aspect: cellular component
Evidence codes: IBA biological aspect of ancestor; IEA electronic annotation

Genes annotated directly (5):
- pik3r6b (phosphoinositide-3-kinase regulatory subunit 6b): part of, IEA
- si:rp71-17i16.5 (si:rp71-17i16.5): part of, IBA
- pik3cg (phosphatidylinositol-4,5-bisphosphate 3-kinase, catalytic subunit gamma): part of, IBA
- pik3r5 (phosphoinositide-3-kinase, regulatory subunit 5): part of, IEA
- pik3ca (phosphatidylinositol-4,5-bisphosphate 3-kinase, catalytic subunit alpha): part of, IBA
